NONHSAG034369
Homo sapiens, miEAA, NPInter mature

microRNAs (3):
hsa-miR-27b-3p hsa-miR-296-3p hsa-miR-374b-3p
